Proximal lower limb muscle weakness
Homo sapiens, Human Phenotype Ontology gene annotations

A lack of strength of the proximal muscles of the legs.

Identifier: HP:0008994
Synonyms: Muscle weakness, proximal, lower limbs; Proximal muscle weakness in lower limbs
Parent terms: is a Limb muscle weakness; is a Proximal muscle weakness
Child terms with annotated genes: Quadriceps muscle weakness (22)

Genes with this phenotype in their diseases (63):
- ABCD3 (ATP binding cassette subfamily D member 3): (OMIM:621446, 11/21)
- ADSS1 (adenylosuccinate synthase 1): Adenylosuccinate synthetase-like 1-related distal myopathy (ORPHA:482601, frequent)
- ANO5 (anoctamin 5): Anoctamin-5-related limb-girdle muscular dystrophy R12 (ORPHA:206549, very frequent)
- ANXA11 (annexin A11): inclusion body myopathy and brain white matter abnormalities (OMIM:619733, 11/11)
- ATP7B (ATPase copper transporting beta): Wilson disease (ORPHA:905, very frequent)
- BICD2 (BICD cargo adaptor 2): autosomal dominant childhood-onset proximal spinal muscular atrophy with contractures (OMIM:615290, 12/12)
- BIN1 (bridging integrator 1): Autosomal dominant centronuclear myopathy (ORPHA:169189, frequent)
- CHCHD10 (coiled-coil-helix-coiled-coil-helix domain containing 10): autosomal dominant mitochondrial myopathy with exercise intolerance (OMIM:616209); Autosomal dominant mitochondrial myopathy with exercise intolerance (ORPHA:457050, frequent); Lower motor neuron syndrome with late-adult onset (ORPHA:276435, frequent)
- COQ7 (coenzyme Q7, hydroxylase): autosomal recessive distal hereditary motor neuronopathy 9 (OMIM:620402, 1/6)
- CPOX (coproporphyrinogen oxidase): Hereditary coproporphyria (ORPHA:79273, frequent)
- CRPPA (CDP-L-ribitol pyrophosphorylase A): ISPD-related limb-girdle muscular dystrophy R20 (ORPHA:352479, frequent)
- DMXL2 (Dmx like 2): Polyendocrine-polyneuropathy syndrome (ORPHA:453533, frequent)
- DNM2 (dynamin 2): Autosomal dominant centronuclear myopathy (ORPHA:169189, frequent)
- DST (dystonin): congenital myopathy 29 (OMIM:621510, 1/1)
- DYNC1H1 (dynein cytoplasmic 1 heavy chain 1): autosomal dominant childhood-onset proximal spinal muscular atrophy without contractures (OMIM:158600)
- DYSF (dysferlin): Dysferlin-related limb-girdle muscular dystrophy R2 (ORPHA:268, frequent); Miyoshi myopathy (ORPHA:45448, frequent)
- EMD (emerin): X-linked Emery-Dreifuss muscular dystrophy (ORPHA:98863, frequent)
- FHL1 (four and a half LIM domains 1): X-linked Emery-Dreifuss muscular dystrophy (ORPHA:98863, frequent)
- FLNC (filamin C): FLNC-related handgrip and calf weakness-distal myopathy (ORPHA:63273, occasional); Muscle filaminopathy (ORPHA:171445, very frequent)
- GDAP1 (ganglioside induced differentiation associated protein 1): Charcot-Marie-Tooth disease, axonal, with vocal cord paresis, autosomal recessive (OMIM:607706, 9/9); Autosomal recessive Charcot-Marie-Tooth disease with hoarseness (ORPHA:101097, very frequent)
- HEXB (hexosaminidase subunit beta): Sandhoff disease, adult form (ORPHA:309169, frequent)
- HMBS (hydroxymethylbilane synthase): Acute intermittent porphyria (ORPHA:79276, occasional)
- HMGCR (3-hydroxy-3-methylglutaryl-CoA reductase): muscular dystrophy, limb-girdle, autosomal recessive 28 (OMIM:620375, 5/6)
- HNRNPA1 (heterogeneous nuclear ribonucleoprotein A1): inclusion body myopathy with early-onset Paget disease with or without frontotemporal dementia 3 (OMIM:615424, 5/5)
- HNRNPA2B1 (heterogeneous nuclear ribonucleoprotein A2/B1): oculopharyngeal muscular dystrophy 2 (OMIM:620460, 1/1)
- HSPB8 (heat shock protein family B (small) member 8): myopathy, myofibrillar, 13, with rimmed vacuoles (OMIM:621078, 6/6)
- JAG2 (jagged canonical Notch ligand 2): muscular dystrophy, limb-girdle, autosomal recessive 27 (OMIM:619566, 23/23)
- JPH1 (junctophilin 1): congenital myopathy 25 (OMIM:620964, 4/4)
- LAMA2 (laminin subunit alpha 2): muscular dystrophy, limb-girdle, autosomal recessive 23 (OMIM:618138, 6/6)
- LIPE (lipase E, hormone sensitive type): LIPE-related familial partial lipodystrophy (ORPHA:435660, frequent)
- LMNA (lamin A/C): Emery-Dreifuss muscular dystrophy 2, autosomal dominant (OMIM:181350, 21/40); Autosomal recessive Emery-Dreifuss muscular dystrophy (ORPHA:98855, frequent); Charcot-Marie-Tooth disease type 2B1 (ORPHA:98856, frequent); 1 more
- MB (myoglobin): myopathy, sarcoplasmic body (OMIM:620286, 14/14)
- MLIP (muscular LMNA interacting protein): myopathy with myalgia, increased serum creatine kinase, and with or without episodic rhabdomyolysis 1 (OMIM:620138, 1/1)
- MORC2 (MORC family CW-type zinc finger 2): Autosomal dominant Charcot-Marie-Tooth disease type 2Z (ORPHA:466768, occasional)
- MTMR14 (myotubularin related protein 14): Autosomal dominant centronuclear myopathy (ORPHA:169189, frequent)
- MYF6 (myogenic factor 6): Autosomal dominant centronuclear myopathy (ORPHA:169189, frequent)
- MYH7 (myosin heavy chain 7): Laing distal myopathy (ORPHA:59135, occasional)
- NEFL (neurofilament light chain): Charcot-Marie-Tooth disease type 1F (ORPHA:101085, occasional)
- PIGN (phosphatidylinositol glycan anchor biosynthesis class N): Multiple congenital anomalies-hypotonia-seizures syndrome (ORPHA:280633, occasional)
- POGLUT1 (protein O-glucosyltransferase 1): autosomal recessive limb-girdle muscular dystrophy type 2R1 (OMIM:617232, 4/4)
- POPDC3 (popeye domain cAMP effector 3): muscular dystrophy, limb-girdle, autosomal recessive 26 (OMIM:618848)
- REEP1 (receptor accessory protein 1): Autosomal dominant spastic paraplegia type 31 (ORPHA:101011, very frequent)
- RTN2 (reticulon 2): neuronopathy, distal hereditary motor, autosomal recessive 11, with spasticity (OMIM:620854, 4/13)
- RYR1 (ryanodine receptor 1): Autosomal dominant centronuclear myopathy (ORPHA:169189, frequent)
- SBF2 (SET binding factor 2): Charcot-Marie-Tooth disease type 4B2 (ORPHA:99956, frequent)
- SCN4A (sodium voltage-gated channel alpha subunit 4): congenital myopathy 22A, classic (OMIM:620351, 2/2)
- SECISBP2 (SECIS binding protein 2): Short stature-delayed bone age due to thyroid hormone metabolism deficiency (ORPHA:171706, occasional)
- SMN1 (survival of motor neuron 1, telomeric): spinal muscular atrophy, type 1 (OMIM:253300)
- SMPX (small muscle protein X-linked): myopathy, distal, 7, adult-onset, X-linked (OMIM:301075, 3/10)
- SNUPN (snurportin 1): muscular dystrophy, limb-girdle, autosomal recessive 29 (OMIM:620793, 23/23)
- SORD (sorbitol dehydrogenase): neuronopathy, distal hereditary motor, autosomal recessive 8 (OMIM:618912, 2/44)
- SPG11 (SPG11 vesicle trafficking associated, spatacsin): Charcot-Marie-Tooth disease axonal type 2X (OMIM:616668, 4/29)
- SPTAN1 (spectrin alpha, non-erythrocytic 1): spastic paraplegia 91, autosomal dominant, with or without cerebellar ataxia (OMIM:620538, 3/22)
- SYNE1 (spectrin repeat containing nuclear envelope protein 1): Autosomal dominant Emery-Dreifuss muscular dystrophy (ORPHA:98853, frequent)
- SYNE2 (spectrin repeat containing nuclear envelope protein 2): Autosomal dominant Emery-Dreifuss muscular dystrophy (ORPHA:98853, frequent)
- TCAP (titin-cap): autosomal recessive limb-girdle muscular dystrophy type 2G (OMIM:601954)
- TMEM43 (transmembrane protein 43): Autosomal dominant Emery-Dreifuss muscular dystrophy (ORPHA:98853, frequent)
- TRIM32 (tripartite motif containing 32): TRIM32-related limb-girdle muscular dystrophy R8 (ORPHA:1878, very frequent)
- TTN (titin): Tibial muscular dystrophy (ORPHA:609, occasional)
- TUBA4A (tubulin alpha 4a): congenital myopathy 26 (OMIM:621225, 2/2)
- VCP (valosin containing protein): Autosomal dominant Charcot-Marie-Tooth disease type 2Y (ORPHA:435387, occasional); Charcot-Marie-Tooth disease type 2Y (OMIM:616687, 1/5); frontotemporal dementia and/or amyotrophic lateral sclerosis 6 (OMIM:613954)
- VMA21 (vacuolar ATPase assembly factor VMA21): X-linked myopathy with excessive autophagy (OMIM:310440, 45/45)
- VWA1 (von Willebrand factor A domain containing 1): neuronopathy, distal hereditary motor, autosomal recessive 7 (OMIM:619216, 13/16)

Genes in whose patients this phenotype was looked for and not seen (1):
- BAG3 (BAG cochaperone 3): Charcot-Marie-Tooth disease axonal type 2JJ (OMIM:621095, 0/5); autosomal dominant distal hereditary motor neuronopathy 15 (OMIM:621094, 0/8)

Further genes annotated to more specific terms (15):
- POLG2 (DNA polymerase gamma 2, accessory subunit)
- POLG (DNA polymerase gamma, catalytic subunit)
- TWNK (twinkle mtDNA helicase)
- COL6A1 (collagen type VI alpha 1 chain)
- COL6A3 (collagen type VI alpha 3 chain)
- DMD (dystrophin)
- PHKA1 (phosphorylase kinase regulatory subunit alpha 1)
- GNE (glucosamine (UDP-N-acetyl)-2-epimerase/N-acetylmannosamine kinase)
- COL6A2 (collagen type VI alpha 2 chain)
- RRM2B (ribonucleotide reductase regulatory TP53 inducible subunit M2B)
- HSPG2 (heparan sulfate proteoglycan 2)
- MFN2 (mitofusin 2)
- COL12A1 (collagen type XII alpha 1 chain)
- TNNT1 (troponin T1, slow skeletal type)
- SLC25A4 (solute carrier family 25 member 4)
